Organism: Homo sapiens
Source: Enrichr library TISSUES Experimental 2025
Set type: genes or proteins expressed in a tissue or cell type
Resource: https://tissues.jensenlab.org/Search

Genes (2853):
A4GALT, AACS, AADACL4, AAMP, AARS2, AATF, ABCA12, ABCA3, ABCA5, ABCA7, ABCA9, ABCB8, ABCC10, ABCD2, ABCD3, ABCG4, ABHD11, ABHD12B, ABHD18, ABHD2, ACACA, ACAD9, ACADM, ACADVL, ACER1,
ACHE, ACO2, ACOT8, ACOT9, ACSF2, ACTL6A, ACTL8, ACVR2A, ADAD1, ADAM23, ADAM29, ADAMTS10, ADAMTS12, ADAMTS15, ADAMTS18, ADAMTS20, ADCK5, ADCY1, ADCY6, ADGRB3, ADGRD1, ADGRE1, ADGRF4, ADGRG3, ADGRG4,
ADGRG5, ADH7, ADI1, ADIG, ADIPOR1, ADM2, ADNP, ADPRS, ADRM1, AFAP1L1, AFG3L2, AGBL2, AGBL4, AGBL5, AGL, AGMO, AGO2, AGPAT2, AGR2, AGRP, AHCTF1, AIMP2, AJAP1, AJUBA, AKAP1,
AKAP11, AKAP17A, AKAP7, AKAP8, AKAP8L, AKR1C3, AKR7A2, AKT2, ALAS1, ALCAM, ALDH1B1, ALDH4A1, ALG1, ALG10B, ALG8, ALG9, ALKBH1, ALLC, ALYREF, AMN, AMT, ANAPC16, ANAPC5, ANGPTL5, ANGPTL6,
ANKEF1, ANKRD11, ANKRD12, ANKRD13A, ANKRD13D, ANKRD30A, ANKRD30B, ANKRD33B, ANKRD34B, ANKRD42, ANKRD44, ANKRD46, ANKRD6, ANKRD61, ANKS1B, ANKS6, ANKUB1, ANO3, ANP32A, ANXA1, ANXA2, ANXA3, ANXA9, AP1G1, AP1M1,
AP2A2, AP2B1, AP3M2, AP5Z1, APBA1, APBA2, APCDD1, APH1A, API5, APIP, APLP2, APMAP, APOBEC3A_B, APOBEC3H, APOO, APPL2, APTX, ARAP1, ARCN1, ARFGEF2, ARFIP2, ARGLU1, ARHGAP10, ARHGAP12, ARHGAP15,
ARHGAP18, ARHGAP31, ARHGAP35, ARHGAP39, ARHGDIB, ARHGEF15, ARHGEF16, ARHGEF28, ARHGEF3, ARL13A, ARL13B, ARL2, ARL3, ARL6, ARL6IP4, ARMC3, ARMC5, ARMC8, ARMC9, ARMCX1, ARMCX6, ARMH3, ARRDC4, ARSD, ASAP1,
ASB10, ASB15, ASCC2, ASCC3, ASDURF, ASPH, ASPM, ASRGL1, ASTL, ATAD1, ATAD3A, ATAD3B, ATG4B, ATP13A2, ATP1B1, ATP5F1A, ATP5F1C, ATP5F1D, ATP5IF1, ATP5MC2, ATP5ME, ATP5PF, ATP5PO, ATP6AP1, ATP6V0B,
ATP6V1A, ATP8B4, ATRIP, ATRX, ATXN1, ATXN2, ATXN7L2, AUP1, AVPI1, AXIN1, B3GLCT, B3GNT7, B4GALNT4, B9D1, BACE2, BAG3, BAG5, BAIAP2, BAMBI, BARHL1, BARHL2, BBS10, BBS9, BCAM, BCAS4,
BCKDHA, BCKDK, BCL2, BCL6B, BCL9, BCLAF1, BCLAF3, BDKRB1, BDKRB2, BEGAIN, BEND4, BEND6, BHLHA9, BHLHE23, BHLHE40, BICC1, BICD1, BICDL2, BICRA, BICRAL, BIRC7, BLM, BLOC1S6, BLTP3A, BMF,
BNIP1, BNIP3L, BOC, BOLA1, BORA, BPIFB1, BPNT2, BPTF, BRD7, BRD8, BRDT, BRF2, BRINP2, BRIX1, BSPH1, BSX, BTBD10, BTBD8, BTBD9, BTN1A1, BUB1, BUB3, BUD13, BUD31, BYSL,
C1GALT1, C1GALT1C1, C1QL2, C1QTNF2, C1RL, C4BPB, C5AR2, CA13, CAB39, CABP5, CABP7, CACNA1E, CACNG1, CALCRL, CALHM2, CALHM3, CALHM4, CALM2, CALML3, CAMK1D, CAMK1G, CAMK2N1, CAMLG, CAND2, CANT1,
CANX, CAPN1, CAPN9, CAPNS1, CAPRIN1, CARD10, CARD16, CARD8, CARS1, CASP5, CATSPERB, CATSPERZ, CAV2, CBFA2T2, CBLL1, CBR4, CBX1, CBX8, CC2D1A, CCAR1, CCAR2, CCDC102B, CCDC12, CCDC121, CCDC124,
CCDC134, CCDC141, CCDC142, CCDC150, CCDC157, CCDC158, CCDC160, CCDC167, CCDC172, CCDC174, CCDC180, CCDC181, CCDC186, CCDC198, CCDC25, CCDC51, CCDC60, CCDC68, CCDC69, CCDC8, CCDC82, CCDC85B, CCDC88C, CCDC90B, CCDC91,
CCDC97, CCDC9B, CCL19, CCNC, CCNDBP1, CCNG2, CCNT1, CCNT2, CCR7, CCR9, CCT3, CCT7, CD151, CD2BP2, CD300LG, CD3D, CD59, CD9, CD99L2, CDC14A, CDC16, CDC23, CDC25C, CDC42EP3, CDC42SE1,
CDC73, CDCA2, CDCA7, CDH11, CDH12, CDH20, CDH26, CDHR3, CDHR4, CDK12, CDK16, CDK4, CDK9, CDKN1C, CDKN2AIP, CDNF, CDT1, CDYL, CEACAM19, CEACAM4, CEBPB, CEBPZ, CELF1, CELSR2, CELSR3,
CENPE, CENPF, CENPI, CEP170B, CEP20, CEP295, CEP44, CEP72, CEP78, CEP97, CES2, CETN1, CETN3, CFAP126, CFAP161, CFAP20, CFAP299, CFAP53, CFAP57, CFAP70, CGREF1, CHAMP1, CHCHD2, CHCHD3, CHD1L,
CHD4, CHD9, CHERP, CHI3L2, CHKA, CHODL, CHP2, CHRNA3, CHTOP, CIAO1, CIAO2A, CIAO2B, CIAO3, CIB1, CIB3, CIB4, CIMIP2A, CISD3, CITED2, CKAP4, CKAP5, CKS2, CLCC1, CLCN6, CLCN7,
CLDN6, CLDN8, CLDN9, CLDND2, CLEC16A, CLEC4C, CLIC1, CLIC4, CLINT1, CLK3, CLMN, CLOCK, CLUH, CLYBL, CMAS, CMTM2, CMTM4, CMYA5, CNBD2, CNBP, CNIH4, CNN3, CNNM3, CNOT12, CNOT4,
CNOT8, CNST, CNTD1, CNTF, COG1, COG3, COG6, COG7, COL19A1, COLEC10, COLEC12, COMMD2, COMMD3, COMMD3-BMI1, COMMD8, COPRS, COPS3, COPS5, COPS6, COPS7B, COQ4, COQ6, COQ7, COQ9, CORO1C,
CORO2A, COX11, COX5A, COX5B, COX6B1, COX6C, COX7C, CPA5, CPAMD8, CPNE5, CPNE6, CPNE8, CPSF2, CPSF6, CPSF7, CPVL, CPXM2, CRACDL, CRBN, CRCP, CREBBP, CREBL2, CRELD2, CRH, CRHR2,
CRISPLD1, CRISPLD2, CROCC2, CRTC2, CRY2, CS, CSF2RB, CSNK1D, CSRNP2, CSRNP3, CST4, CSTF1, CSTF2, CT83, CTDNEP1, CTDSP2, CTDSPL2, CTPS1, CTPS2, CTSV, CTTN, CTTNBP2NL, CUTC, CUX2, CWC25,
CXCL10, CYB561A3, CYB5B, CYB5R1, CYB5R5, CYLC1, CYP1A1, CYP27A1, CYP2R1, CYREN, CYTIP, DACT2, DAD1, DALRD3, DARS2, DAW1, DAZAP1, DAZAP2, DBX1, DCAF11, DCAF13, DCAF8L1, DCC, DCHS2, DCLRE1A,
DCN, DCP1B, DCTN1, DDAH1, DDB2, DDIT4, DDO, DDX19A, DDX20, DDX23, DDX41, DDX42, DDX46, DDX52, DDX53, DDX60, DDX60L, DEAF1, DEFB107B, DEFB131A, DEK, DENND1C, DENND2C, DEPDC4, DEPDC7,
DERL1, DERL3, DESI2, DEXI, DGCR6L, DGCR8, DGKZ, DGLUCY, DHCR7, DHH, DHRS1, DHRS3, DHRS7, DHRS9, DHX36, DHX38, DHX9, DIP2C, DIPK2A, DIRAS2, DIRAS3, DIS3, DLEC1, DLG1, DLGAP1,
DLGAP2, DLX2, DMBX1, DMRTA2, DMTF1, DNAAF1, DNAH10, DNAH3, DNAH5, DNAH7, DNAH9, DNAI1, DNAI2, DNAI3, DNAI4, DNAI7, DNAJA1, DNAJA4, DNAJB1, DNAJB13, DNAJB14, DNAJC1, DNAJC13, DNAJC15, DNAJC18,
DNAJC2, DNAJC3, DNAJC7, DNAJC9, DNAL1, DNM1L, DNM2, DNMT3L, DOHH, DPAGT1, DPH2, DPH7, DPPA2, DPPA5, DPT, DPYSL4, DQX1, DR1, DRAM2, DRAXIN, DRC10, DRC7, DRC8, DRC9, DRD1,
DRICH1, DSCC1, DSG3, DSN1, DSPP, DSTN, DSTYK, DTNB, DUOXA2, DUS2, DUS4L, DUSP12, DUSP14, DUSP22, DVL1, DYDC2, DYM, DYNC2H1, DYNC2I2, DYNLRB2, DYNLT2B, DZIP1L, E2F4, ECE1, ECHS1,
ECI1, ECSIT, EDA, EDDM3B, EDIL3, EEF1AKMT3, EEF1D, EEF2, EFCAB10, EFCAB12, EFCAB14, EFCAB6, EFHC1, EFNA1, EFNA2, EFNB1, EFTUD2, EHHADH, EIF1AX, EIF2B4, EIF2D, EIF3G, EIF3K, EIF4A3, EIF4H,
EIF5, EIF5B, ELAVL1, ELF2, ELF3, ELF4, ELP2, EMC1, EMC3, EMCN, EME1, EMID1, EMSY, EMX1, EN1, ENAH, ENDOD1, ENHO, ENO4, ENPP4, ENTPD2, ENTPD4, ENTR1, ENTREP1, EP400,
EPB41L1, EPC2, EPG5, EPHX3, EPN3, EPS15L1, EPS8, EPS8L3, EPSTI1, ERC2, ERCC1, ERCC5, ERGIC3, ERH, ERICH3, ERLIN1, ERMAP, ERMP1, ERP29, ESCO1, ESD, ESF1, ESPL1, ESR2, ESRP2,
ETF1, ETFB, ETV3, ETV5, ETV6, EVI2A, EVI5L, EWSR1, EXO5, EXOC3L2, EXOC6, EXOC7, EXOG, EXOSC10, EXOSC3, EXT1, EXTL1, EXTL2, EYA2, EZR, F3, FA2H, FAAP24, FADD, FAHD2B,
FAM110D, FAM111A, FAM120AOS, FAM161A, FAM174A, FAM186A, FAM193B, FAM3D, FAM53B, FAM53C, FAM78A, FAM78B, FAM89A, FAM91A1, FAM9B, FANCE, FARP2, FARSA, FASLG, FBH1, FBXL4, FBXO33, FBXO44, FCHSD1, FCMR,
FCSK, FEM1B, FEZ2, FFAR3, FFAR4, FGF9, FGFBP2, FGFR1OP2, FHDC1, FHIP2A, FHIP2B, FHL2, FIG4, FIGN, FILIP1L, FIP1L1, FIS1, FJX1, FKBP14, FKBP15, FKBP5, FKBP8, FLACC1, FLAD1, FLCN,
FLG2, FLT3, FMN2, FMNL2, FMO1, FMR1, FNDC3A, FNIP1, FOXA1, FOXA3, FOXD3, FOXF1, FOXJ2, FOXK2, FOXN1, FOXN4, FRMPD4, FSD1L, FSD2, FSIP1, FSIP2, FST, FSTL4, FSTL5, FTO,
FUBP1, FUBP3, FUOM, FUS, FUT8, FXR1, FXR2, FXYD2, FXYD5, FZD6, FZD9, G3BP1, G3BP2, GABPB1, GABRA4, GABRB1, GABRE, GABRR2, GADD45GIP1, GALE, GALNT1, GALNT3, GALNT5, GANC, GAR1,
GARIN6, GAS2L2, GATA4, GATA6, GBA1, GBA2, GCC1, GCC2, GCDH, GCH1, GCM2, GDF10, GEMIN5, GEMIN8, GET1, GET4, GFER, GFM2, GFOD1, GGA1, GGN, GGT6, GGT7, GHITM, GINS4,
GIPC2, GIPC3, GIT2, GJC3, GJD4, GKN1, GLB1L, GLG1, GLIPR1L2, GLOD5, GLRX, GLRX2, GLT6D1, GLTP, GLYATL2, GLYCTK, GLYR1, GMEB1, GMPR2, GNA13, GNAI2, GNAI3, GNB2, GNL3L, GNPTAB,
GNPTG, GOLGA3, GOLGA4, GOLGA7, GOLGA7B, GOLGB1, GOLIM4, GOLM2, GORASP1, GOT1L1, GPALPP1, GPAT4, GPATCH2, GPATCH2L, GPATCH4, GPATCH8, GPC6, GPD2, GPER1, GPR132, GPR137C, GPR139, GPR150, GPR155, GPR160,
GPR19, GPR27, GPR3, GPR31, GPR75-ASB3, GPR83, GPRASP2, GRAMD1B, GRHL2, GRIK1, GRIN2D, GRK3, GRSF1, GRTP1, GRXCR1, GSC2, GSG1L, GSR, GTF2B, GTF2E1, GTF2E2, GTF2F1, GTF2F2, GTF2H1, GTF2I,
GTF2IRD1, GTF3A, GTF3C1, GTPBP10, GTPBP3, GTPBP4, GUCA1B, GUF1, GUK1, GULP1, GVQW3, GYPC, H1-0, H1-1, H1-2, H1-3, H1-4, H2BC18, H2BC5, H2BW2, H3-3B, H3-4, H3-5, H3C13, H3C7,
HAAO, HACD3, HADH, HAL, HAP1, HARS1, HAT1, HAUS1, HAUS2, HAUS3, HAUS5, HAUS8, HBA2, HCRT, HDAC2, HDAC9, HDGF, HDGFL2, HDHD5, HDX, HEATR9, HECTD2, HECW2, HEMK1, HEMK2,
HES3, HESX1, HEXIM1, HEY2, HHIP, HIBADH, HIGD2A, HINT2, HIPK2, HIVEP3, HLA-B, HLA-DMA, HLA-DMB, HLA-DPA1, HLA-DQA1, HLA-DRA, HLA-DRB1, HMG20A, HMGB1, HMGB3, HMGCL, HMGN3, HMGN5, HMX2, HNF4G,
HNRNPA1, HNRNPA2B1, HNRNPA3, HNRNPAB, HNRNPC, HNRNPK, HNRNPL, HNRNPLL, HNRNPM, HNRNPU, HOXA1, HOXA4, HOXA6, HOXA9, HOXB3, HOXB9, HOXC10, HOXC5, HOXC8, HPS1, HSBP1, HSBP1L1, HSCB, HSF1, HSP90AA1,
HSPA5, HSPA9, HSPBP1, HTATSF1, HTR1D, HTR1E, HUNK, HYAL4, ICE2, IDH2, IDH3A, IDH3B, IFFO2, IFI16, IFI6, IFNA1, IFNA10, IFNA13, IFNA14, IFNA16, IFNA17, IFNA2, IFNA21, IFNA4, IFNA5,
IFNA6, IFNA7, IFNA8, IFNB1, IFNLR1, IFT122, IFT20, IFT22, IFT25, IFT38, IFT54, IFT57, IFT70A, IFT70B, IFT80, IGSF9, IKBKG, IKZF2, IL13, IL13RA1, IL17RE, IL18R1, IL22RA1, IL25, IL33,
IL36R, IL3RA, IL7, ILF2, ILF3, ILKAP, ILRUN, ING3, ING5, INIP, INO80D, INO80E, INPP4A, INPP5A, INSIG2, INSM2, INSRR, INSYN2B, INTS12, INTS8, IPCEF1, IPO4, IQCB1, IQCE, IQCK,
IRAK1BP1, IRAK3, IRF1, IRF2, IRF2BP1, IRF2BP2, IRF2BPL, IRF3, IRF9, IRS4, IRX1, ISCA2, ISG15, ISG20L2, ISM1, ISOC2, ITFG1, ITGA11, ITGA7, ITGB6, ITPRIPL1, IZUMO3, JARID2, JCHAIN, JHY,
JMY, JSRP1, KALRN, KANK1, KANK4, KANSL2, KARS1, KASH5, KAT5, KAT6A, KAT6B, KATNAL1, KATNB1, KAZN, KCND3, KCNE4, KCNJ10, KCNJ13, KCNJ15, KCNJ2, KCNJ6, KCNQ3, KCNS2, KCTD10, KCTD20,
KDM2A, KDM3B, KDM4E, KDM7A, KEL, KHDC3L, KHDC4, KHDRBS1, KHDRBS2, KHSRP, KIAA0232, KIAA0753, KIAA1191, KIAA1328, KIAA1549, KIAA1671, KIAA2012, KIF23, KIF25, KIF2A, KIF2C, KIF5C, KIF6, KIN, KLB,
KLC4, KLF3, KLF4, KLF5, KLF9, KLHDC8A, KLHL11, KLHL14, KLHL15, KLHL31, KLHL33, KLHL4, KLHL5, KLHL6, KLK10, KLRG2, KNTC1, KPNA6, KPNA7, KPNB1, KPTN, KRI1, KRT24, KRT31, KRT33A,
KRT33B, KRT34, KRT40, KRT5, KRT6A, KRT6C, KRT7, KRT71, KRT75, KRT76, KRT79, KRT83, KRT86, KSR1, KTN1, KXD1, KYAT3, LACTB2, LAGE3, LAMP1, LAMTOR1, LAMTOR2, LAMTOR5, LANCL1, LAP3,
LAPTM4B, LARGE1, LARP4, LARP4B, LCN12, LDHD, LDLRAD4, LDLRAP1, LEKR1, LEMD1, LEMD2, LEO1, LFNG, LGR5, LGSN, LHB, LIFR, LIMA1, LIMS1, LIN28A, LIN7B, LINS1, LIPE, LLGL2, LMBR1L,
LMNA, LMNB1, LMNTD1, LMO2, LMO7, LOC100288966, LOC102724428, LPAR6, LPCAT1, LRAT, LRBA, LRCH3, LRFN2, LRIT2, LRIT3, LRPPRC, LRRC17, LRRC23, LRRC53, LRRC57, LRRC59, LRRC61, LRRC69, LRRC72, LRRC73,
LRRC74A, LRRC8C, LRRFIP1, LRRFIP2, LRRIQ1, LRTM1, LRTM3, LSG1, LSM11, LSM12, LSM6, LTF, LUZP1, LYPD1, LYPD2, LYPLAL1, LYRM7, LYSMD3, LYSMD4, LZTFL1, MAB21L3, MACROD1, MAGEB17, MAGED2, MAGED4,
MAGEH1, MAGT1, MAML1, MAN2B1, MANBAL, MAP1S, MAP3K1, MAP3K15, MAP3K19, MAP3K4, MAP3K5, MAP3K7CL, MAP3K8, MAP7, MAP7D2, MAP9, MAPDA, MAPK4, MAPK6, MAPRE3, MARCHF10, MARCHF2, MARCHF7, MARCHF8, MAST3,
MATCAP1, MATCAP2, MATK, MBD5, MBD6, MBTD1, MBTPS2, MC4R, MCAT, MCCC1, MCF2, MCHR1, MCM3AP, MCPH1, MCRS1, MCU, MDM2, MDM4, MEAK7, MECR, MED15, MED19, MED21, MED26, MED4,
MED6, MEF2D, MEPCE, MFHAS1, MFSD8, MGAT4D, MGAT5B, MGP, MGRN1, MICALL1, MICOS10, MICU1, MICU2, MIDEAS, MIF4GD, MKKS, MKRN2, MKX, MLF1, MMADHC, MMD2, MMP10, MMP24, MMP26, MMP9,
MMUT, MN1, MNS1, MOCS2, MOK, MORC2, MORC3, MOSPD3, MPC1, MPHOSPH8, MPP7, MPZL3, MRAP, MRAS, MRFAP1, MRGPRD, MROH1, MROH2A, MROH9, MRPL1, MRPL16, MRPL19, MRPL23, MRPL45, MRPL52,
MRPL55, MRPS11, MRPS22, MRPS26, MRRF, MRS2, MRTFB, MS4A8, MSANTD2, MSH2, MSH3, MSH4, MSI1, MSMB, MSMP, MSRB3, MSX1, MT1A, MT1H, MTA2, MTA3, MTCH1, MTFR1L, MTIF2, MTIF3,
MTMR10, MTMR12, MTREX, MTUS2, MUC4, MUC5B, MVB12B, MVK, MX1, MYCBP, MYCBPAP, MYD88, MYEF2, MYEOV, MYH15, MYL6, MYO1A, MYO5B, MYOD1, MYRF, MYSM1, N4BP1, N4BP2L2, NAALAD2, NABP2,
NACA, NACC1, NAE1, NANOS1, NANOS3, NANS, NAP1L1, NAP1L3, NARS1, NAV2, NBAS, NCAM2, NCAN, NCAPD3, NCAPG2, NCBP2, NCBP2L, NCK1, NCKAP5L, NCOA1, NCOA5, NCOA6, NCS1, NDFIP1, NDRG4,
NDUFA12, NDUFA3, NDUFA5, NDUFA8, NDUFAF4, NDUFAF5, NDUFB1, NDUFB4, NDUFB6, NDUFS4, NDUFS5, NDUFV2, NECTIN3, NEDD1, NEDD8, NEK4, NEK6, NELFA, NELFB, NEUROG2, NFE2L2, NFKBIB, NFKBID, NFS1, NFYB,
NHEJ1, NHERF2, NHSL3, NIT2, NKAP, NKD2, NKX3-2, NLK, NLRP11, NLRP13, NLRP2, NMD3, NME3, NME5, NMNAT2, NMNAT3, NMRK1, NMT1, NNT, NOA1, NOAZFP, NOD2, NODAL, NOL11, NOL7,
NOP58, NOTO, NPC1, NPEPPS, NPHP4, NPLOC4, NPM1, NPM2, NPR1, NPRL3, NPY4R2, NQO1, NR2C2, NR2F1, NR3C1, NR5A2, NRBP2, NREP, NRROS, NRSN2, NT5DC4, NTN3, NUCB2, NUDC, NUDT1,
NUDT5, NUDT6, NUDT9, NUMA1, NUMB, NUP214, NUP50, NWD1, NXF1, NXPE3, NYAP2, NYNRIN, OAZ3, OBI1, OCEL1, OCIAD1, OCRL, OPTC, OR10X1, OR1Q1, OR2K2, OR4C3, OR51M1, OR51Q1, OR8K1,
OR9K2, ORAI3, ORC5, OSBP2, OSBPL1A, OSBPL5, OSCP1, OSGEPL1, OTOP1, OTOP3, OTP, OTUB1, OTUD4, OTUD7A, OVCH1, OXCT1, OXER1, P2RX2, P2RY2, P4HTM, PABPC1, PABPC3, PABPN1, PACS1, PAFAH1B1,
PAK1IP1, PALB2, PALD1, PALMD, PAOX, PAPOLA, PAPSS1, PAQR9, PARM1, PAX6, PAXX, PCARE, PCBD2, PCBP1, PCBP2, PCBP3, PCCB, PCDH18, PCDH8, PCDHA4, PCDHAC2, PCDHB10, PCDHB11, PCDHB12, PCDHB16,
PCDHB8, PCGF1, PCGF3, PCIF1, PCMTD2, PCNP, PCP4, PCSK4, PCSK6, PCYT1A, PCYT2, PDCD2, PDCL2, PDE11A, PDE4DIP, PDGFA, PDHX, PDK2, PDK4, PDPR, PDXDC1, PDZD4, PDZD9, PDZRN3, PECR,
PEDS1, PELI1, PELI2, PELP1, PER3, PES1, PEX13, PEX14, PEX19, PEX26, PEX3, PEX5, PFDN4, PFDN5, PFKP, PGAP3, PGPEP1, PHACTR3, PHC1, PHF10, PHF11, PHF12, PHF14, PHF2, PHF23,
PHF24, PHF3, PHF5A, PHF8, PHIP, PHLDB1, PHOSPHO2, PHYHIP, PI3, PI4K2B, PIAS1, PIF1, PIGB, PIGQ, PIGR, PIK3C2A, PIK3C2B, PIK3C3, PIK3CA, PIK3R5, PILRA, PIP4P2, PITPNC1, PITPNM1, PJA1,
PKIB, PKNOX2, PLA2G10, PLA2G4C, PLA2G5, PLAAT2, PLAAT3, PLAAT5, PLAC8, PLAUR, PLCB2, PLD2, PLD4, PLD6, PLEKHA6, PLEKHA7, PLEKHG1, PLEKHG5, PLEKHM3, PLEKHS1, PLIN3, PLK2, PLK5, PLXNA2, PLXNB1,
PLXNB2, PMEPA1, PMM2, PMPCA, PNKP, PNLIPRP3, PNMA8A, PNN, PNPLA6, PNPLA7, PNPT1, POC5, POGZ, POLD1, POLD2, POLDIP3, POLK, POLR1F, POLR2C, POLR2F, POLR2H, POLR3A, POLR3B, POLR3E, POLR3K,
POSTN, POTEB3, POTEC, POTEG, POTEH, POU6F1, PPAN-P2RY11, PPARD, PPCS, PPIG, PPIL2, PPM1G, PPOX, PPP1R12C, PPP1R14B, PPP1R37, PPP1R8, PPP2R1B, PPP2R5E, PPP4C, PPP4R1, PPP4R3A, PPP4R4, PPWD1, PQBP1,
PRAG1, PRC1, PRDM11, PRDM15, PRDM5, PRDM8, PREB, PRICKLE2, PRICKLE3, PRKAB2, PRKAG2, PRKAR2A, PRKX, PRMT6, PRODH, PROM2, PRPF19, PRPF31, PRPF4, PRPF40B, PRPF6, PRR11, PRR12, PRR15L, PRR7,
PRSS55, PRTG, PSENEN, PSMC3, PSMC5, PSMD2, PSMD5, PSME3, PSME4, PSPC1, PSTK, PSTPIP2, PTAFR, PTBP1, PTCH1, PTCHD4, PTDSS2, PTF1A, PTGFRN, PTMS, PTPN12, PTPN13, PTPN2, PTPN23, PTPN9,
PTPRC, PTPRD, PTPRQ, PTRH2, PURG, PUSL1, PVRIG, PWP2, PXDN, PXT1, QRICH1, QRSL1, QTMAN, RAB11A, RAB22A, RAB23, RAB26, RAB28, RAB33B, RAB5A, RAB6A, RAB6C, RAB7A, RAB9A, RABEPK,
RAD21, RAD23A, RAD23B, RAD51B, RAD54L, RAET1E, RALGAPA2, RALY, RAMAC, RANGAP1, RAP2A, RAPGEF5, RASEF, RASGRF2, RASL11A, RASSF2, RASSF8, RAVER2, RBBP5, RBBP7, RBBP8NL, RBFA, RBIS, RBKS, RBL2,
RBM10, RBM17, RBM18, RBM22, RBM25, RBM34, RBM39, RBM42, RBM47, RBM5, RBMS2, RBMX, RBMXL1, RBP7, RCBTB2, RCC1, RCCD1, RCOR3, RDH13, RDH14, REC8, RELA, RELL1, REPIN1, RER1,
REST, RETNLB, RETREG3, RFX3, RFX5, RFX8, RGCC, RGMA, RGS4, RGS6, RHBDD3, RHBDL1, RHOB, RHOD, RHOJ, RHOU, RHPN1, RIC3, RIGI, RIMS1, RIOK2, RITA1, RLIM, RMDN3, RMI2,
RMND1, RNASE11, RNF113A, RNF114, RNF115, RNF122, RNF14, RNF141, RNF146, RNF149, RNF17, RNF19A, RNF24, RNF26, RNF31, RNF38, RNF43, RNFT1, RNPEP, RNPEPL1, ROBO3, ROCK2, ROMO1, ROPN1L, RPA3,
RPAIN, RPAP1, RPAP3, RPGR, RPGRIP1, RPL10L, RPL14, RPL19, RPL21, RPL27, RPL35, RPL36A, RPL37A, RPL6, RPLP1, RPN2, RPS10, RPS11, RPS14, RPS19, RPS27, RPS3A, RPS4X, RPS6KA2, RPS6KB2,
RPUSD4, RRAD, RRAGC, RRBP1, RREB1, RRH, RRN3, RRP36, RSPH1, RSPH14, RSPH4A, RSPH9, RSPO1, RTF1, RTL4, RTP2, RTP3, RTP4, RTP5, RTTN, RUFY2, RUNDC3A, RUNX1, RUVBL1, RUVBL2,
RXRB, RXRG, RYR3, S100A14, S100A2, S100A8, S100Z, S1PR1, SAAL1, SAFB, SAFB2, SAMD14, SAMD15, SAMD4A, SAMHD1, SARNP, SART3, SAXO5, SAYSD1, SBNO1, SCAF8, SCAMP4, SCAP, SCAPER, SCARB2,
SCARF1, SCD, SCG2, SCN2B, SCNN1D, SCRN3, SCTR, SDF2L1, SDHAF2, SDHAF4, SDSL, SEC13, SEC31A, SECISBP2, SECISBP2L, SELENOF, SELENOH, SELENON, SEMA3A, SEMA3G, SEMA6A, SENP1, SENP2, SENP6, SENP7,
SENP8, SEPHS1, SEPTIN10, SERAC1, SERBP1, SERGEF, SERINC4, SERINC5, SERPINB3, SERPINB4, SERPINB8, SERTAD2, SET, SETD1A, SETD5, SETDB1, SETDB2, SF3A1, SF3B2, SF3B3, SF3B5, SF3B6, SFRP2, SFSWAP, SFT2D1,
SFXN5, SGMS2, SGO1, SGPP1, SH2B3, SH2D3A, SH2D5, SH3BGRL3, SH3BP2, SH3D19, SH3PXD2B, SHISA5, SHISA6, SHMT2, SHPRH, SHROOM2, SHROOM3, SIGLECL1, SIM2, SIN3A, SIPA1L3, SIX1, SIX6, SKA1, SKI,
SKIC8, SKIL, SLAIN1, SLAIN2, SLC12A7, SLC12A8, SLC17A3, SLC18B1, SLC19A1, SLC19A3, SLC20A2, SLC22A14, SLC22A17, SLC22A23, SLC22A24, SLC22A3, SLC25A12, SLC25A27, SLC25A30, SLC25A37, SLC25A38, SLC25A42, SLC25A5, SLC27A2, SLC29A2,
SLC30A9, SLC35A2, SLC35A4, SLC35D3, SLC35F4, SLC35H1, SLC36A4, SLC37A1, SLC39A13, SLC41A1, SLC46A3, SLC4A9, SLC51B, SLC66A1, SLC6A14, SLC6A8, SLC7A6OS, SLC9B1, SLC9C2, SLCO1B1, SLF2, SLFN5, SLITRK5, SLITRK6, SLX4IP,
SMAD5, SMAP1, SMAP2, SMARCA2, SMARCA4, SMARCAD1, SMARCC2, SMARCD1, SMARCE1, SMCO1, SMCR8, SMDT1, SMIM29, SMN2, SMOC1, SMPD1, SMPDL3A, SMTNL2, SMYD3, SMYD4, SNAI1, SNAI2, SNAP47, SNN, SNRNP200,
SNRNP25, SNRNP35, SNRNP48, SNRPD2, SNRPG, SNTA1, SNTN, SNX16, SNX18, SNX2, SNX30, SNX33, SOCS1, SON, SORCS1, SORD, SOWAHB, SOX2, SP100, SPA17, SPACA9, SPAG6, SPAG7, SPAG8, SPAST,
SPATA17, SPATA18, SPATA9, SPATS2L, SPDL1, SPDYE3, SPECC1, SPEF2, SPIDR, SPINK8, SPINT1, SPRR1A, SPRR1B, SPRR2A, SPRR2E, SPRR2F, SPRR3, SPRYD3, SPRYD7, SPTLC3, SPTY2D1, SPX, SRCIN1, SREBF2, SRFBP1,
SRP19, SRPK1, SRPK3, SRPX2, SRRM1, SRRM2, SRRM3, SRRT, SRSF1, SRSF11, SRSF2, SRSF4, SRSF5, SRSF6, SRSF9, SS18L1, SS18L2, SSBP2, SSC5D, SSMEM1, SSTR3, ST20-MTHFS, ST6GALNAC1, STAC2, STAM2,
STAMBP, STAT4, STAU1, STAU2, STEAP2, STING1, STK16, STK26, STK32B, STOML3, STRBP, STRN3, STX11, STX16, STX18, STX19, STX2, STX8, STXBP5, SUCLA2, SUCLG1, SUFU, SUGP1, SUGP2, SUMF1,
SUMO4, SUPT16H, SUPT20H, SUPT4H1, SUPT6H, SUPV3L1, SURF6, SYAP1, SYBU, SYF2, SYMPK, SYNCRIP, SYNE1, SYNGR1, SYNJ2, SYNRG, SYT17, SYT2, SYT5, SYT6, SZRD1, TACR1, TACSTD2, TADA2B, TAF12,
TAF15, TAF1A, TAF5, TAFA2, TALDO1, TARDBP, TAS1R1, TATDN3, TAX1BP1, TBC1D13, TBC1D19, TBC1D20, TBC1D30, TBCA, TBCC, TBCEL, TBK1, TBL1XR1, TBX18, TBX19, TBX2, TBX4, TC2N, TCEA2, TCEA3,
TCEAL9, TCF25, TCIRG1, TCN1, TCTA, TDG, TDO2, TDRD3, TDRP, TEAD3, TEF, TEKT2, TEKT3, TENM1, TENT4A, TENT5D, TEP1, TERB2, TESK2, TET2, TEX14, TFB2M, TFDP1, TFDP2, TFF3,
TGFBI, TGM5, TGM6, TGOLN2, THAP11, THAP12, THAP2, THG1L, THOC2, THOC3, THRAP3, THRSP, THUMPD2, TIFA, TIGD7, TIMCC, TIMM10, TIMM10B, TIMM13, TIMM17B, TIMM21, TIMM29, TIMM9, TIMP3, TIPARP,
TIPRL, TKT, TLE1, TLK1, TLN1, TLR9, TLX3, TM4SF5, TM6SF1, TM9SF1, TM9SF3, TMC2, TMC4, TMC5, TMED2, TMED4, TMED9, TMEM106C, TMEM109, TMEM116, TMEM117, TMEM127, TMEM132C, TMEM138, TMEM143,
TMEM161A, TMEM165, TMEM17, TMEM182, TMEM184C, TMEM198, TMEM200A, TMEM205, TMEM208, TMEM215, TMEM218, TMEM229B, TMEM230, TMEM231, TMEM233, TMEM243, TMEM248, TMEM26, TMEM266, TMEM35B, TMEM39A, TMEM52B, TMEM63C, TMEM67, TMEM74,
TMEM8B, TMEM9, TMOD3, TMPRSS11B, TMSB4X, TMUB2, TNFRSF11B, TNFRSF1A, TNFSF14, TNFSF18, TNFSF9, TNIP3, TNK2, TNPO1, TNPO3, TNRC6A, TOB1, TOMM20, TOMM22, TOP1MT, TOP2B, TOPBP1, TOR1A, TP53BP2, TPD52,
TPPP2, TPRN, TPST1, TPT1, TRA2B, TRABD, TRABD2A, TRAK2, TRANK1, TRAP1, TRAPPC12, TRAPPC2L, TRAPPC8, TREM1, TRIAP1, TRIM17, TRIM23, TRIM25, TRIM35, TRIM38, TRIM44, TRIM46, TRIM67, TRIM7, TRIM73,
TRIO, TRIOBP, TRIP11, TRIP4, TRIR, TRMT10B, TRMT5, TRMT61B, TRO, TRPA1, TRPC1, TRPM6, TRPM7, TSG101, TSHZ1, TSHZ3, TSLIG3B, TSPAN1, TSPAN12, TSPAN6, TSPYL4, TSR3, TTC17, TTC21A, TTC31,
TTC32, TTC33, TTC38, TTF1, TTI2, TTLL1, TTLL4, TTLL6, TTLL7, TUBE1, TUBG2, TUBGCP3, TUBGCP5, TUBGCP6, TUFM, TULP4, TUSC3, TUT1, TXK, TXNDC11, TXNDC15, TYK2, U2AF1, U2AF1L4, UAP1L1,
UBA2, UBA3, UBAC1, UBASH3B, UBE2K, UBE2L6, UBE2M, UBE2N, UBE2U, UBE2W, UBE3B, UBL4B, UBQLN1, UBR1, UBR3, UBTD1, UBTD2, UBTF, UBXN11, UBXN4, UBXN7, UCHL5, UCK1, UCN3, UCP3,
UGDH, UGGT1, UNC13A, UNC50, UNC5CL, UNC93A, UNG, UPF1, UPF3A, UPRT, UQCRB, UQCRFS1, URB1, USF1, USH1G, USP22, USP28, USP40, USP42, USP44, USP47, USP54, USP6NL, USP9X, UTP11,
UTP25, VAPA, VAPB, VASH2, VASP, VAT1, VAV1, VCF2, VCP, VDAC2, VDAC3, VMO1, VPS37B, VPS37C, VPS4B, VPS72, VSTM4, VWC2, WAPL, WARS1, WASHC4, WASHC5, WBP1L, WDHD1, WDR24,
WDR25, WDR33, WDR55, WDR73, WDR75, WDR81, WDR90, WEE1, WEE2, WFDC1, WFDC2, WIZ, WNK4, WNT7B, WRAP53, WRAP73, WRNIP1, WWP1, XBP1, XK, XKRX, XPC, XRCC4, XRCC6, XRN2,
YAF2, YBX1, YIPF2, YIPF4, YJU2B, YKT6, YME1L1, YPEL1, YPEL2, YPEL3, YTHDC1, YTHDF2, YWHAZ, ZBED11, ZBED4, ZBED8L, ZBTB10, ZBTB17, ZBTB21, ZBTB26, ZBTB3, ZBTB35, ZBTB44, ZBTB48, ZBTB5,
ZBTB8A, ZC3H14, ZC3H18, ZC3H4, ZC4H2, ZCCHC8, ZDHHC18, ZDHHC23, ZER1, ZFAND2A, ZFAND5, ZFC3H1, ZFHX3, ZFP2, ZFP28, ZFP36, ZFP42, ZFR, ZFR2, ZFYVE16, ZFYVE19, ZFYVE27, ZGLP1, ZIK1, ZKSCAN1,
ZKSCAN2, ZKSCAN8, ZMYM2, ZMYND10, ZMYND19, ZNF106, ZNF134, ZNF169, ZNF174, ZNF18, ZNF207, ZNF217, ZNF22, ZNF233, ZNF239, ZNF250, ZNF260, ZNF280A, ZNF282, ZNF287, ZNF3, ZNF322, ZNF343, ZNF345, ZNF346,
ZNF354B, ZNF37A, ZNF384, ZNF407, ZNF425, ZNF428, ZNF44, ZNF442, ZNF445, ZNF470, ZNF474, ZNF48, ZNF487, ZNF488, ZNF512B, ZNF514, ZNF516, ZNF518B, ZNF526, ZNF540, ZNF544, ZNF554, ZNF569, ZNF579, ZNF580,
ZNF586, ZNF592, ZNF593, ZNF608, ZNF609, ZNF614, ZNF618, ZNF620, ZNF623, ZNF627, ZNF628, ZNF638, ZNF646, ZNF66, ZNF660, ZNF665, ZNF667, ZNF668, ZNF677, ZNF683, ZNF687, ZNF695, ZNF7, ZNF70, ZNF707,
ZNF709, ZNF740, ZNF75A, ZNF75D, ZNF766, ZNF777, ZNF782, ZNF792, ZNF80, ZNF81, ZNF844, ZNHIT1, ZNRF1, ZP2, ZRANB3, ZSCAN16, ZSCAN18, ZSCAN2, ZSCAN20, ZSCAN29, ZSCAN30, ZSWIM5, ZSWIM7, ZSWIM8, ZUP1,
ZXDA, ZXDB, ZYG11A

Set: PHARYNX
